Eosinophilic leukemia
Homo sapiens, Enrichr library DisGeNET

Set type: genes associated with a disease
Resource: https://www.disgenet.org

Genes (18):
ABL1, BCR, CCL25, CX3CR1, FIP1L1, GPR151, GPR160, ICAM1, IFNG, IL5RA, NOS2, P2RY12, PCLAF, PDGFRA, RASA1, RRAGA, TNF, VN1R17P
